Organism: Homo sapiens
Source: KEA3, HIPPIE library
Content: binding partners from HIPPIE

Interacting proteins (23):
PTPRD, LRRK1, CSK, LYN, LRRK2, NOC3L, PXN, FRS3, CDC37, HSP90AA1, EWSR1, MET, PTK2B, CACNA1A, CD36, NTRK1, BRCA1, ERBB2, SRC, SIRPA, HSP90AB1, AR, KIT

Kinase: MATK (megakaryocyte-associated tyrosine kinase)
